Diaporthe amygdali: curated Gene Ontology annotations
Source: UniProt-GOA
Evidence codes: EXP inferred from experiment; ISS sequence or structural similarity

(2E,6E)-farnesyl diphosphate synthase activity (molecular function, GO:0004337)
- amyG (Geranylgeranyl pyrophosphate synthase amyG): enables, EXP PMID:25036831

dimethylallyltranstransferase activity (molecular function, GO:0004161)
- amyG: enables, ISS

geranylgeranyl diphosphate synthase activity (molecular function, GO:0004311)
- amyG: enables, EXP PMID:25036831
- PaPS (Phomopsene synthase): enables, EXP PMID:19161275; enables, EXP PMID:28270685
- PaFS (Fusicoccadiene synthase): enables, EXP PMID:17360612; enables, EXP PMID:26734760
